Organism: Candida albicans SC5314
Source: Gene Ontology annotations
Aspect: molecular function
Evidence codes: IBA biological aspect of ancestor; IDA direct assay; ISS sequence or structural similarity

Genes annotated directly (2):
- ARO9: enables, IDA PMID:29199101; ISS PMID:18836025; IBA
- ARO8: enables, IDA PMID:29199101; IDA PMID:26619256; ISS PMID:18836025; IBA

GO term: aromatic-amino-acid:2-oxoglutarate transaminase activity
Catalysis of the reaction: an L-alpha aromatic amino acid + 2-oxoglutarate = an aromatic oxo acid + L-glutamate.
Identifier: GO:0008793
Synonyms: aromatic amino acid aminotransferase activity; aromatic amino acid transferase activity; aromatic aminotransferase activity; aromatic-amino-acid:2-oxoglutarate aminotransferase activity
Parent terms: is a amino acid transaminase activity
